Gene set: DNA damage checkpoint signaling
Species: Homo sapiens
Database: Harmonizome dataset GO Biological Process Annotations 2023
Description: A cell cycle checkpoint that regulates progression through the cell cycle in response to DNA damage. A DNA damage checkpoint may blocks cell cycle progression (in G1, G2 or metaphase) or slow the rate at which S phase proceeds. (Gene Ontology, GO_0000077)
Link: http://amigo.geneontology.org/amigo/term/GO_0000077
Set type: biological process
Association: gene-biological process associations from curated gene annotations
Measurement: association by literature curation

Genes (35):
ATM, ATR, ATRIP, CDC5L, CEP63, CHEK1, CHEK2, CLOCK, CLSPN, DONSON, DOT1L, DTX3L, E2F1, ERCC4, ERCC6, FBXO6, H2AX, HINFP, HUS1, INTS7, MAP3K20, MRPL36, NBN, PARP9, PRPF19,
RAD17, RAD9A, RHNO1, RPA4, STK33, TIPRL, TP53BP1, UFL1, USP28, ZNF830
